symmetric cell division
Rattus norvegicus, Gene Ontology annotations

Cell division in which both daughter cells are of the same type.

Identifier: GO:0098725
Parent terms: is a cell division
Aspect: biological process
Evidence codes: IEA electronic annotation; ISO sequence orthology

Genes annotated directly (1):
- Sapcd2 (suppressor APC domain containing 2): involved in, IEA; ISO
